# Familial hyperaldosteronism type I

Organism: Homo sapiens
Source: Orphanet rare diseases and associated genes

A rare heritable, glucocorticoid remediable form of primary aldosteronism (PA) characterized by early-onset hypertension, hyperaldosteronism, variable hypokalemia, low plasma renin activity (PRA), and abnormal production of 18-oxocortisol and 18-hydroxycortisol.

Associated genes (2):
- CYP11B2 (cytochrome P450 family 11 subfamily B member 2): part of a fusion gene, PMID:24817817 PMID:20634641
- CYP11B1 (cytochrome P450 family 11 subfamily B member 1): part of a fusion gene, PMID:24817817 PMID:20634641

Identifier: ORPHA:403
Parent terms: is a Familial hyperaldosteronism
